Organism: Sus scrofa
Source: Gene Ontology annotations
Aspect: molecular function
Evidence codes: IEA electronic annotation; ISS sequence or structural similarity

Genes annotated directly (2):
- SFTPD (surfactant protein D): enables, ISS
- PITPNC1 (phosphatidylinositol transfer protein cytoplasmic 1): enables, IEA

Further genes annotated to more specific terms (7):
- GSDMD (gasdermin D)
- GSDME (gasdermin E)
- KLHL17 (kelch like family member 17)
- NME4 (NME/NM23 nucleoside diphosphate kinase 4)
- SPATA18 (spermatogenesis associated 18)
- STOML2 (stomatin like 2)
- UQCC3 (ubiquinol-cytochrome c reductase complex assembly factor 3)

GO term: phosphatidylglycerol binding
Binding to phosphatidylglycerol.
Identifier: GO:1901611
Parent terms: is a phospholipid binding; is a anion binding
Child terms with annotated genes: cardiolipin binding (7)
